Gene set: Carbuncle
Species: Homo sapiens
Database: Harmonizome dataset DISEASES Text-mining Gene-Disease Association Evidence Scores 2025
Set type: disease
Association: gene-disease associations from automated text-mining of biomedical literature
Measurement: association by text-mining

Genes (86):
- IL6 (interleukin 6)
- IL1B (interleukin 1 beta)
- TNF (tumor necrosis factor)
- AKT1 (AKT serine/threonine kinase 1)
- CASP3 (caspase 3)
- NFKBIA (NFKB inhibitor alpha)
- BCL2 (BCL2 apoptosis regulator)
- PTGS2 (prostaglandin-endoperoxide synthase 2)
- PIK3CB (phosphatidylinositol-4,5-bisphosphate 3-kinase catalytic subunit beta)
- PIK3CG (phosphatidylinositol-4,5-bisphosphate 3-kinase catalytic subunit gamma)
- CASP9 (caspase 9)
- HMOX1 (heme oxygenase 1)
- PIK3CD (phosphatidylinositol-4,5-bisphosphate 3-kinase catalytic subunit delta)
- PIK3CA (phosphatidylinositol-4,5-bisphosphate 3-kinase catalytic subunit alpha)
- ALB (albumin)
- JUN (Jun proto-oncogene, AP-1 transcription factor subunit)
- PPP3CA (protein phosphatase 3 catalytic subunit alpha)
- ACTB (actin beta)
- IL10 (interleukin 10)
- TLR4 (toll like receptor 4)
- CLPP (caseinolytic mitochondrial matrix peptidase proteolytic subunit)
- IL17A (interleukin 17A)
- BAX (BCL2 associated X, apoptosis regulator)
- ACHE (acetylcholinesterase (Yt blood group))
- MMP9 (matrix metallopeptidase 9)
- CYCS (cytochrome c, somatic)
- CYP1A2 (cytochrome P450 family 1 subfamily A member 2)
- IFNG (interferon gamma)
- MTOR (mechanistic target of rapamycin kinase)
- GPT (glutamic--pyruvic transaminase)
- STAT3 (signal transducer and activator of transcription 3)
- MGAM (maltase-glucoamylase)
- TGFB1 (transforming growth factor beta 1)
- IL4 (interleukin 4)
- PPARG (peroxisome proliferator activated receptor gamma)
- SI (sucrase-isomaltase)
- MAPK3 (mitogen-activated protein kinase 3)
- NUCB1 (nucleobindin 1)
- CXCL8 (C-X-C motif chemokine ligand 8)
- ANXA5 (annexin A5)
- CRP (C-reactive protein)
- CCK (cholecystokinin)
- INS (insulin)
- CD4 (CD4 molecule)
- CASP8 (caspase 8)
- RPS16 (ribosomal protein S16)
- GAPDH (glyceraldehyde-3-phosphate dehydrogenase)
- GPX6 (glutathione peroxidase 6)
- GPX5 (glutathione peroxidase 5)
- GPX8 (glutathione peroxidase 8 (putative))
- GPX7 (glutathione peroxidase 7)
- TYR (tyrosinase)
- TP53 (tumor protein p53)
- IL5 (interleukin 5)
- GPX2 (glutathione peroxidase 2)
- IL1A (interleukin 1 alpha)
- ICAM1 (intercellular adhesion molecule 1)
- GPX3 (glutathione peroxidase 3)
- FN1 (fibronectin 1)
- MMP2 (matrix metallopeptidase 2)
- MPO (myeloperoxidase)
- IKBKB (inhibitor of nuclear factor kappa B kinase subunit beta)
- MYD88 (MYD88 innate immune signal transduction adaptor)
- GFM2 (GTP dependent ribosome recycling factor mitochondrial GFM2)
- EIF2AK3 (eukaryotic translation initiation factor 2 alpha kinase 3)
- IL2 (interleukin 2)
- CCND1 (cyclin D1)
- EDNRB (endothelin receptor type B)
- NFKB1 (nuclear factor kappa B subunit 1)
- PXDNL (peroxidasin like)
- CYP2E1 (cytochrome P450 family 2 subfamily E member 1)
- PXDN (peroxidasin)
- GDPD4 (glycerophosphodiester phosphodiesterase domain containing 4)
- VCAM1 (vascular cell adhesion molecule 1)
- NR4A1 (nuclear receptor subfamily 4 group A member 1)
- CYP3A4 (cytochrome P450 family 3 subfamily A member 4)
- SETBP1 (SET binding protein 1)
- MAPK8 (mitogen-activated protein kinase 8)
- MRRF (mitochondrial ribosome recycling factor)
- PLK4 (polo like kinase 4)
- HIF1A (hypoxia inducible factor 1 subunit alpha)
- IL13 (interleukin 13)
- BCL2L1 (BCL2 like 1)
- PXYLP1 (2-phosphoxylose phosphatase 1)
- NR1H4 (nuclear receptor subfamily 1 group H member 4)
- TLR2 (toll like receptor 2)
